Organism: Mus musculus
Source: miEAA, miRPathDB GO Molecular function mature

microRNAs (1):
- mmu-miR-2861

microRNA set: SUMO transferase activity
